Organism: Homo sapiens
Source: miEAA, miRBase Cluster precursor

microRNAs (3):
- hsa-mir-3940
- hsa-mir-6790
- hsa-mir-6885

microRNA set: chr19 6389638 6416511
